Organism: Danio rerio
Source: ZFIN single-gene phenotypes, by affected structure or process
Aspect: biological process

Genes whose perturbation gives this phenotype (27):
- mphosph10 (M-phase phosphoprotein 10 (U3 small nucleolar ribonucleoprotein)): (delayed) mphosph10<zju10/zju10> ZDB-PUB-190219-8
- cse1l (chromosome segregation 1 like): (process quality) cse1l<s866/s866>; gz15Tg ZDB-PUB-101018-11
- suv39h1a (SUV39H1 histone lysine methyltransferase a): (disrupted) WT + MO1-suv39h1a ZDB-PUB-061222-14
- sox9b (SRY-box transcription factor 9b): (decreased process quality) sox9b<fh313/fh313> ZDB-PUB-120430-10
- ppdpfa (pancreatic progenitor cell differentiation and proliferation factor a): (disrupted) AB + MO2-ppdpfa ZDB-PUB-081218-9; (disrupted) AB + MO1-ppdpfa ZDB-PUB-081218-9
- srm (spermidine synthase): (disrupted) srm<t26743/t26743> (TU) ZDB-PUB-160525-12
- hhex (hematopoietically expressed homeobox): (arrested) jh1Tg; jh2Tg + MO3-hhex ZDB-PUB-160311-1
- sbds (SBDS ribosome maturation factor): (disrupted) jh1Tg; jh2Tg + MO4-sbds + MO4-tp53 ZDB-PUB-120809-10; (disrupted) jh1Tg; jh2Tg + MO3-tp53 + MO4-sbds ZDB-PUB-120809-10; (disrupted) jh1Tg; jh2Tg + MO4-sbds ZDB-PUB-120809-10
- mpc1 (mitochondrial pyruvate carrier 1): (decreased occurrence) TU + MO1-mpc1 ZDB-PUB-170412-6
- lnx2a (ligand of numb-protein X 2a): (disrupted) AB + MO1-lnx2a ZDB-PUB-150924-11; (decreased process quality) AB + MO1-lnx2a ZDB-PUB-150924-11; (disrupted) lnx2a<y447/y447> ZDB-PUB-150924-11; 1 more
- utp3 (UTP3 small subunit processome component): (delayed) utp3<zju8/zju8> ZDB-PUB-190219-8
- nup54 (nucleoporin 54): (process quality) AB + MO1-nup54 ZDB-PUB-150122-7
- nup62l (nucleoporin 62 like): (process quality) AB + MO2-nup62l ZDB-PUB-150122-7
- utp25 (UTP25 small subunit processor component): (disrupted) utp25<hi429Tg/hi429Tg>; zju21Tg/+ ZDB-PUB-130423-18; (disrupted) utp25<hi429Tg/hi429Tg> ZDB-PUB-130423-18
- med12 (mediator complex subunit 12): (disrupted) med12<s435/s435>; gz2Tg; gz4Tg; m1018Tg ZDB-PUB-080414-12
- pes1 (pescadillo ribosomal biogenesis factor 1): (disrupted) pes<hi2Tg/hi2Tg>; jh1Tg; jh2Tg ZDB-PUB-120809-10
- met (MET proto-oncogene, receptor tyrosine kinase): (disrupted) met<s908/s908>; jh1Tg ZDB-PUB-130729-3; (disrupted) ia3Tg + MO1-met ZDB-PUB-130729-3
- ptf1a (pancreas associated transcription factor 1a): (delayed) ptf1a<s922/s922>; jh1Tg ZDB-PUB-081007-1; (disrupted) AB + MO2-ptf1a ZDB-PUB-081218-9; (disrupted) ptf1a<s922/s922>; s854Tg ZDB-PUB-081007-1
- nom1 (nucleolar protein with MIF4G domain 1): (decreased process quality) nom1<zf591/zf591> ZDB-PUB-140627-4
- ezh2 (enhancer of zeste 2 polycomb repressive complex 2 subunit): (disrupted) ezh2<ul2/ul2> ZDB-PUB-170910-3
- apc (APC regulator of WNT signaling pathway): (disrupted) apc<hu745/hu745> ZDB-PUB-090422-15
- dnmt1 (DNA methyltransferase 1): (disrupted) WT + MO4-dnmt1 ZDB-PUB-061222-14
- hdac1 (histone deacetylase 1): (paedomorphic growth) WT + MO1-hdac1 ZDB-PUB-080331-6; (process quality) hdac1<hi1618Tg/hi1618Tg> ZDB-PUB-110214-16; (process quality) AB + MO1-hdac1 ZDB-PUB-110214-16
- rpl3 (ribosomal protein L3): (disrupted) WT + MO1-rpl3 ZDB-PUB-120809-10
- bms1 (BMS1 ribosome biogenesis factor): (disrupted) bms1<sq163/sq163> ZDB-PUB-121010-24
- ruvbl2 (RuvB-like AAA ATPase 2): (disrupted) ruvbl2<fw039k/fw039k> ZDB-PUB-021204-1
- septin15 (septin 15): (decreased process quality) jh1Tg + MO1-septin15 ZDB-PUB-160427-3

Phenotype: exocrine pancreas development
The process whose specific outcome is the progression of the exocrine pancreas over time, from its formation to the mature structure. The exocrine pancreas produces and store zymogens of digestive enzymes, such as chymotrypsinogen and trypsinogen in the acinar cells.
Identifier: GO:0031017
Parent terms: is a gland development; part of pancreas development; part of exocrine system development; part of digestive system development
